Organism: Pseudomonas aeruginosa PAO1
Source: Gene Ontology annotations
Aspect: molecular function
Evidence codes: IBA biological aspect of ancestor; IEA electronic annotation

Genes annotated directly (1):
- lysS: enables, IEA; IBA

GO term: lysine-tRNA ligase activity
Catalysis of the reaction: ATP + L-lysine + tRNA(Lys) = AMP + diphosphate + L-lysyl-tRNA(Lys).
Identifier: GO:0004824
Synonyms: lysyl-tRNA synthetase activity
Parent terms: is a aminoacyl-tRNA ligase activity
